Organism: Homo sapiens
Source: miEAA, TransmiR Transcription factors precursor

microRNAs (880):
hsa-let-7i, hsa-mir-29b-2, hsa-mir-589, hsa-mir-142, hsa-mir-933, hsa-mir-3907, hsa-mir-3133, hsa-mir-1237, hsa-mir-6735, hsa-mir-6876, hsa-mir-621, hsa-mir-5001, hsa-mir-4439, hsa-mir-1302-9, hsa-mir-3128, hsa-mir-612, hsa-mir-3146, hsa-mir-4537, hsa-mir-6506, hsa-mir-6508, hsa-mir-3684, hsa-mir-3605, hsa-mir-141, hsa-mir-3912, hsa-mir-378d-2,
hsa-mir-15a, hsa-mir-4534, hsa-mir-6804, hsa-mir-5698, hsa-mir-4671, hsa-mir-3942, hsa-mir-6892, hsa-mir-103a-1, hsa-mir-1539, hsa-mir-1306, hsa-mir-4723, hsa-mir-3161, hsa-mir-143, hsa-mir-30b, hsa-mir-571, hsa-mir-766, hsa-mir-1233-2, hsa-mir-15b, hsa-mir-4506, hsa-mir-7112, hsa-mir-4677, hsa-mir-4667, hsa-mir-6513, hsa-mir-12119, hsa-mir-4761,
hsa-let-7a-5p, hsa-mir-6829, hsa-mir-6764, hsa-mir-6089-2, hsa-mir-4740, hsa-mir-6825, hsa-mir-3188, hsa-mir-4538, hsa-mir-1538, hsa-mir-581, hsa-mir-1302-2, hsa-mir-7106, hsa-mir-661, hsa-mir-548ac, hsa-mir-650, hsa-mir-486-1, hsa-mir-4748, hsa-mir-1289-1, hsa-mir-1302-11, hsa-mir-4306, hsa-mir-611, hsa-mir-1181, hsa-mir-544b, hsa-mir-568, hsa-let-7d,
hsa-mir-3960, hsa-mir-1234, hsa-mir-939, hsa-mir-4766, hsa-mir-4741, hsa-mir-7846, hsa-mir-548s, hsa-mir-644a, hsa-mir-378e, hsa-mir-3180-2, hsa-mir-671, hsa-mir-4755, hsa-mir-4665, hsa-mir-1276, hsa-mir-3191, hsa-mir-223, hsa-mir-130b, hsa-mir-3151, hsa-mir-4526, hsa-mir-4449, hsa-mir-33b, hsa-mir-4514, hsa-mir-2861, hsa-mir-4655, hsa-mir-4641,
hsa-mir-6866, hsa-mir-4795, hsa-mir-342, hsa-mir-3199-2, hsa-mir-4254, hsa-mir-6807, hsa-mir-3140, hsa-mir-564, hsa-mir-4318, hsa-mir-3176, hsa-mir-6124, hsa-mir-3648-2, hsa-mir-32, hsa-mir-21, hsa-mir-6879, hsa-mir-3198-2, hsa-mir-3164, hsa-mir-4653, hsa-mir-5682, hsa-mir-7705, hsa-mir-6502, hsa-mir-1238, hsa-mir-1227, hsa-mir-4310, hsa-mir-941-4,
hsa-mir-4329, hsa-mir-4539, hsa-mir-3177, hsa-mir-6776, hsa-mir-5194, hsa-mir-639, hsa-mir-4794, hsa-mir-6768, hsa-mir-6509, hsa-mir-7850, hsa-mir-6877, hsa-mir-10396a, hsa-mir-8055, hsa-mir-3064, hsa-mir-601, hsa-mir-1229, hsa-mir-6770-1, hsa-mir-4476, hsa-mir-1204, hsa-mir-6785, hsa-mir-761, hsa-mir-130a, hsa-mir-3154, hsa-mir-548ar, hsa-mir-3202-2,
hsa-mir-7150, hsa-mir-4444-2, hsa-mir-6821, hsa-mir-711, hsa-mir-6731, hsa-mir-646, hsa-mir-6873, hsa-mir-3621, hsa-mir-6797, hsa-mir-2278, hsa-mir-6883, hsa-mir-7109, hsa-mir-6851, hsa-mir-3908, hsa-mir-4536-1, hsa-mir-1976, hsa-mir-1244-1, hsa-mir-625, hsa-mir-6755, hsa-mir-8074, hsa-mir-6778, hsa-mir-1249, hsa-mir-6728, hsa-mir-4779, hsa-mir-5003,
hsa-mir-6847, hsa-mir-3121, hsa-mir-22, hsa-mir-4676, hsa-mir-3139, hsa-mir-4540, hsa-mir-6732, hsa-mir-4728, hsa-mir-6777, hsa-mir-16-1, hsa-mir-5192, hsa-mir-4777, hsa-mir-3667, hsa-mir-301b, hsa-mir-6891, hsa-mir-3618, hsa-mir-1284, hsa-mir-6791, hsa-mir-1248, hsa-mir-606, hsa-mir-6836, hsa-mir-3159, hsa-mir-6853, hsa-mir-145, hsa-mir-4999,
hsa-mir-3165, hsa-mir-5787, hsa-mir-7847, hsa-mir-652, hsa-mir-6843, hsa-mir-107, hsa-mir-4457, hsa-mir-1224, hsa-mir-548at, hsa-mir-26b, hsa-mir-6125, hsa-mir-6808, hsa-mir-6740, hsa-mir-3688-2, hsa-mir-4781, hsa-mir-4736, hsa-mir-7851, hsa-mir-4517, hsa-mir-200c, hsa-mir-616, hsa-mir-3654, hsa-mir-1972-1, hsa-mir-101-1, hsa-mir-6511a-1, hsa-mir-340,
hsa-mir-3142, hsa-mir-23b, hsa-mir-155, hsa-mir-551a, hsa-mir-6504, hsa-mir-3125, hsa-mir-139, hsa-mir-6782, hsa-mir-6511b-1, hsa-mir-1180, hsa-mir-4742, hsa-mir-6849, hsa-mir-296, hsa-mir-6769a, hsa-mir-196b, hsa-mir-1183, hsa-mir-647, hsa-mir-6869, hsa-mir-659, hsa-mir-5586, hsa-mir-4496, hsa-mir-8064, hsa-mir-4804, hsa-mir-3138, hsa-mir-2277,
hsa-mir-1255b-2, hsa-mir-1281, hsa-mir-23a, hsa-mir-4448, hsa-mir-3611, hsa-mir-449c, hsa-mir-3124, hsa-mir-555, hsa-mir-128-1, hsa-mir-9-3, hsa-mir-18a, hsa-mir-4451, hsa-mir-6165, hsa-mir-152, hsa-mir-29c, hsa-mir-4651, hsa-mir-637, hsa-mir-4467, hsa-mir-149, hsa-mir-1343, hsa-mir-6826, hsa-mir-7976, hsa-mir-6854, hsa-mir-3913-2, hsa-mir-7155,
hsa-mir-4425, hsa-mir-33a, hsa-mir-3150a, hsa-mir-181c, hsa-mir-7107, hsa-mir-6505, hsa-mir-760, hsa-mir-199b, hsa-mir-10399, hsa-mir-3651, hsa-mir-4637, hsa-mir-6717, hsa-mir-550a-1, hsa-mir-4707, hsa-mir-636, hsa-mir-4782, hsa-mir-1303, hsa-mir-219a-1, hsa-mir-943, hsa-mir-664a, hsa-mir-4522, hsa-mir-4440, hsa-mir-4297, hsa-mir-153-1, hsa-mir-4312,
hsa-mir-1908, hsa-mir-1205, hsa-mir-484, hsa-mir-5088, hsa-mir-6727, hsa-mir-550a-2, hsa-mir-3661, hsa-mir-2909, hsa-mir-596, hsa-mir-3134, hsa-mir-580, hsa-mir-6743, hsa-mir-5087, hsa-mir-6813, hsa-mir-6738, hsa-mir-6840, hsa-mir-4764, hsa-mir-3978, hsa-mir-4504, hsa-mir-641, hsa-mir-1288, hsa-mir-4796, hsa-mir-6133, hsa-mir-4444-1, hsa-mir-6730,
hsa-mir-6874, hsa-mir-6831, hsa-mir-4673, hsa-mir-4680, hsa-mir-569, hsa-mir-1290, hsa-mir-4420, hsa-mir-4520-2, hsa-mir-9-2, hsa-mir-6833, hsa-mir-6786, hsa-mir-6862-1, hsa-mir-4744, hsa-mir-6798, hsa-mir-4424, hsa-mir-4646, hsa-mir-648, hsa-mir-194-2, hsa-mir-548n, hsa-mir-4710, hsa-mir-6848, hsa-mir-1178, hsa-mir-941-1, hsa-mir-6868, hsa-mir-6722,
hsa-mir-5188, hsa-mir-128-2, hsa-mir-1291, hsa-mir-374b, hsa-mir-607, hsa-mir-1301, hsa-mir-6756, hsa-mir-9-1, hsa-mir-6084, hsa-mir-30e, hsa-mir-1914, hsa-mir-4642, hsa-mir-6736, hsa-mir-586, hsa-mir-3620, hsa-mir-335, hsa-mir-718, hsa-mir-6871, hsa-mir-1184-1, hsa-mir-92b, hsa-mir-6846, hsa-mir-10394, hsa-mir-3926-1, hsa-mir-5047, hsa-mir-8086,
hsa-mir-4316, hsa-mir-1292, hsa-mir-6762, hsa-mir-4507, hsa-mir-30c-1, hsa-mir-6850, hsa-mir-4326, hsa-mir-4751, hsa-mir-27b, hsa-mir-4762, hsa-mir-3680-2, hsa-mir-3662, hsa-mir-7974, hsa-mir-3120, hsa-mir-3691, hsa-mir-6818, hsa-mir-619, hsa-mir-7848, hsa-mir-1825, hsa-mir-548j, hsa-mir-1182, hsa-mir-499a, hsa-mir-326, hsa-mir-4754, hsa-mir-4309,
hsa-mir-591, hsa-mir-6842, hsa-mir-1915, hsa-mir-4767, hsa-mir-19b-1, hsa-mir-548h-2, hsa-mir-6794, hsa-mir-6739, hsa-mir-4698, hsa-mir-1200, hsa-mir-7114, hsa-mir-7706, hsa-mir-3678, hsa-mir-604, hsa-mir-3928, hsa-mir-942, hsa-mir-511, hsa-mir-6719, hsa-mir-424, hsa-mir-6802, hsa-mir-2467, hsa-mir-5189, hsa-mir-4726, hsa-mir-6812, hsa-mir-4690,
hsa-mir-4256, hsa-mir-95, hsa-mir-4511, hsa-mir-4738, hsa-mir-3917, hsa-mir-7-1, hsa-mir-6787, hsa-mir-562, hsa-mir-6822, hsa-mir-1207, hsa-mir-5695, hsa-mir-6839, hsa-mir-6889, hsa-mir-3180-1, hsa-mir-6734, hsa-mir-6763, hsa-mir-572, hsa-mir-6864, hsa-mir-146a, hsa-mir-3936, hsa-mir-1255a, hsa-mir-4488, hsa-mir-4765, hsa-mir-148a, hsa-mir-1294,
hsa-mir-5687, hsa-mir-3677, hsa-mir-6827, hsa-mir-4721, hsa-mir-3157, hsa-mir-16-2, hsa-mir-6775, hsa-mir-3190, hsa-mir-579, hsa-mir-1233-1, hsa-mir-4775, hsa-mir-548b, hsa-mir-1243, hsa-mir-3614, hsa-mir-132, hsa-mir-551b, hsa-mir-3195, hsa-mir-5090, hsa-mir-6729, hsa-mir-4709, hsa-mir-3680-1, hsa-mir-182, hsa-mir-6745, hsa-mir-4519, hsa-mir-4644,
hsa-mir-548aa-2, hsa-mir-133a-2, hsa-mir-556, hsa-mir-6893, hsa-mir-548au, hsa-mir-1226, hsa-mir-3609, hsa-mir-4480, hsa-mir-4285, hsa-mir-4323, hsa-mir-10392, hsa-mir-98, hsa-mir-2355, hsa-mir-6856, hsa-mir-27a, hsa-mir-3180-3, hsa-mir-4715, hsa-mir-3180-4, hsa-mir-4453, hsa-mir-4292, hsa-mir-4668, hsa-mir-6514, hsa-mir-193a, hsa-mir-491, hsa-mir-150,
hsa-mir-6824, hsa-mir-4716, hsa-mir-3940, hsa-mir-6754, hsa-mir-4498, hsa-mir-7108, hsa-mir-3137, hsa-mir-192, hsa-mir-3126, hsa-mir-632, hsa-mir-4745, hsa-mir-4714, hsa-mir-12135, hsa-mir-6079, hsa-mir-10398, hsa-mir-663a, hsa-mir-6881, hsa-mir-6793, hsa-mir-339, hsa-mir-10393, hsa-mir-5587, hsa-mir-3153, hsa-let-7f-2, hsa-mir-643, hsa-mir-664b,
hsa-mir-3692, hsa-mir-1199, hsa-mir-8059, hsa-mir-5091, hsa-mir-10522, hsa-mir-4422, hsa-mir-5697, hsa-mir-7111, hsa-mir-5004, hsa-mir-548e, hsa-mir-548aw, hsa-mir-548t, hsa-mir-4466, hsa-mir-6766, hsa-mir-6862-2, hsa-mir-4727, hsa-mir-6780a, hsa-mir-5585, hsa-mir-4660, hsa-mir-6779, hsa-mir-4512, hsa-mir-5571, hsa-mir-941-2, hsa-mir-421, hsa-mir-553,
hsa-mir-4757, hsa-mir-4654, hsa-mir-638, hsa-let-7a-1, hsa-mir-3166, hsa-mir-449a, hsa-mir-1537, hsa-mir-6895, hsa-mir-4685, hsa-mir-8066, hsa-mir-345, hsa-mir-4730, hsa-mir-3652, hsa-mir-4639, hsa-mir-101-2, hsa-mir-6512, hsa-mir-6721, hsa-mir-185, hsa-mir-6515, hsa-mir-4712, hsa-mir-24-1, hsa-mir-5584, hsa-mir-627, hsa-mir-4442, hsa-mir-505,
hsa-mir-4295, hsa-mir-5089, hsa-mir-3178, hsa-mir-6080, hsa-mir-4632, hsa-mir-937, hsa-mir-6801, hsa-mir-4659a, hsa-mir-7-3, hsa-mir-629, hsa-mir-126, hsa-mir-628, hsa-mir-4750, hsa-mir-590, hsa-mir-613, hsa-mir-4648, hsa-mir-6875, hsa-mir-4787, hsa-mir-4729, hsa-mir-6810, hsa-mir-3180-5, hsa-mir-5588, hsa-mir-3615, hsa-mir-7110, hsa-mir-28,
hsa-mir-5193, hsa-mir-6859-3, hsa-mir-4672, hsa-mir-20a, hsa-mir-12124, hsa-mir-4674, hsa-mir-4681, hsa-mir-1184-2, hsa-mir-7-2, hsa-mir-593, hsa-mir-8073, hsa-mir-6781, hsa-mir-298, hsa-mir-151a, hsa-mir-3183, hsa-mir-6859-1, hsa-mir-6742, hsa-mir-1271, hsa-mir-6075, hsa-mir-6855, hsa-mir-6757, hsa-mir-6837, hsa-mir-4485, hsa-mir-640, hsa-mir-4722,
hsa-mir-5706, hsa-mir-626, hsa-mir-4647, hsa-mir-548o-2, hsa-mir-6865, hsa-mir-941-3, hsa-mir-6070, hsa-mir-3714, hsa-mir-4470, hsa-mir-4536-2, hsa-mir-6761, hsa-mir-922, hsa-mir-4284, hsa-mir-6799, hsa-mir-3136, hsa-mir-5590, hsa-mir-4706, hsa-mir-3909, hsa-mir-548d-1, hsa-mir-3649, hsa-mir-5093, hsa-mir-6882, hsa-mir-4530, hsa-mir-3173, hsa-mir-3135a,
hsa-mir-1278, hsa-mir-4688, hsa-mir-4638, hsa-mir-3657, hsa-mir-6805, hsa-mir-17, hsa-mir-2276, hsa-mir-3944, hsa-mir-6746, hsa-mir-5690, hsa-mir-4515, hsa-mir-1273h, hsa-mir-93, hsa-mir-6090, hsa-mir-1909, hsa-mir-5582, hsa-mir-623, hsa-mir-12127, hsa-mir-10400, hsa-mir-620, hsa-mir-3181, hsa-mir-941-5, hsa-mir-877, hsa-mir-3972, hsa-mir-4687,
hsa-mir-4505, hsa-mir-3922, hsa-mir-1322, hsa-mir-181d, hsa-mir-3196, hsa-mir-6890, hsa-mir-3658, hsa-mir-4257, hsa-mir-6803, hsa-mir-5692c-2, hsa-mir-6885, hsa-mir-635, hsa-mir-609, hsa-mir-4799, hsa-mir-2110, hsa-mir-548aq, hsa-mir-5010, hsa-mir-6767, hsa-mir-6852, hsa-mir-4769, hsa-mir-940, hsa-mir-4633, hsa-mir-548k, hsa-mir-1256, hsa-mir-4482,
hsa-mir-1206, hsa-mir-6749, hsa-mir-558, hsa-mir-7856, hsa-mir-10523, hsa-mir-4658, hsa-mir-8057, hsa-mir-6857, hsa-mir-3155a, hsa-mir-6780b, hsa-mir-5187, hsa-mir-378a, hsa-mir-744, hsa-mir-3143, hsa-mir-6806, hsa-mir-195, hsa-mir-6838, hsa-mir-3122, hsa-mir-4695, hsa-mir-6081, hsa-mir-449b, hsa-mir-6733, hsa-mir-548as, hsa-let-7g, hsa-mir-4469,
hsa-mir-6880, hsa-mir-4774, hsa-mir-6870, hsa-mir-6501, hsa-mir-5581, hsa-mir-624, hsa-mir-1972-2, hsa-mir-6748, hsa-mir-1913, hsa-mir-6771, hsa-mir-4666a, hsa-mir-6132, hsa-mir-6737, hsa-mir-454, hsa-mir-12136, hsa-mir-4308, hsa-mir-5696, hsa-mir-3163, hsa-mir-4499, hsa-mir-4752, hsa-mir-5009, hsa-mir-3198-1, hsa-mir-6819, hsa-mir-6789, hsa-mir-8075,
hsa-mir-6753, hsa-mir-3613, hsa-mir-30d, hsa-mir-4786, hsa-mir-8072, hsa-mir-1268b, hsa-mir-1293, hsa-mir-320e, hsa-mir-7703, hsa-mir-4771-2, hsa-mir-103a-2, hsa-mir-3934, hsa-mir-4441, hsa-mir-938, hsa-mir-6529, hsa-mir-4263, hsa-mir-3115, hsa-mir-5684, hsa-mir-3174, hsa-mir-3202-1, hsa-mir-320b-1, hsa-mir-3671, hsa-mir-3175, hsa-mir-320b-2, hsa-mir-301a,
hsa-mir-4315-1, hsa-mir-6790, hsa-mir-1307, hsa-mir-135a-1, hsa-mir-6834, hsa-mir-425, hsa-mir-4521, hsa-mir-330, hsa-mir-6770-3, hsa-mir-4513, hsa-mir-106b, hsa-mir-6751, hsa-mir-5094, hsa-mir-3913-1, hsa-mir-4785, hsa-mir-762, hsa-mir-4784, hsa-mir-6783, hsa-mir-4479, hsa-mir-3610, hsa-mir-6759, hsa-mir-6750, hsa-mir-4734, hsa-mir-4797, hsa-mir-548c,
hsa-mir-12114, hsa-mir-6752, hsa-mir-8085, hsa-mir-3186, hsa-mir-4733, hsa-mir-140, hsa-mir-7854, hsa-mir-191, hsa-mir-6832, hsa-mir-4489, hsa-mir-1225, hsa-mir-550a-3, hsa-mir-24-2, hsa-mir-320a, hsa-mir-12122, hsa-mir-4487, hsa-mir-6816, hsa-mir-3158-1, hsa-mir-6726, hsa-let-7f-1, hsa-mir-219a-2, hsa-mir-6844, hsa-mir-7845, hsa-mir-6769b, hsa-mir-6800,
hsa-mir-6861, hsa-mir-3162, hsa-mir-6516, hsa-mir-4753, hsa-mir-4523, hsa-mir-765, hsa-mir-1236, hsa-mir-1843, hsa-mir-658, hsa-mir-3939, hsa-mir-7855, hsa-mir-4260, hsa-mir-4800, hsa-mir-503, hsa-mir-576, hsa-mir-12129, hsa-mir-6835, hsa-mir-615, hsa-mir-4315-2, hsa-mir-6894, hsa-mir-12130, hsa-mir-4747, hsa-mir-1302-10, hsa-mir-6795, hsa-mir-146b,
hsa-mir-92a-1, hsa-mir-5006, hsa-mir-4749, hsa-mir-10397, hsa-mir-598, hsa-mir-1285-1, hsa-mir-7161, hsa-mir-6845, hsa-mir-4657, hsa-mir-212, hsa-mir-583, hsa-mir-1302-3, hsa-mir-6758, hsa-mir-5680, hsa-mir-561, hsa-mir-597, hsa-mir-6747, hsa-mir-19a, hsa-mir-6773, hsa-mir-6741, hsa-mir-3160-1, hsa-mir-6089-1, hsa-mir-25, hsa-mir-26a-2, hsa-mir-6796,
hsa-mir-4434, hsa-mir-4700, hsa-mir-497, hsa-mir-8082, hsa-mir-4258

microRNA set: FLI1
